Gene group: Hiphop-hoap telomere-capping complex (HHTC)
Species: Drosophila melanogaster
Database: FlyBase gene groups
Identifier: FBgg0001969

Members (2):
- cav (caravaggio)
- HipHop (HP1-HOAP-interacting protein)
